GO term: pre-mRNA 5'-splice site binding
Species: Schizosaccharomyces pombe
Database: Gene Ontology annotations
Description: Binding to a pre-mRNA 5' splice site sequence.
Identifier: GO:0030627
Synonyms: pre-mRNA 5' splice site binding
Parent terms: is a pre-mRNA binding
Aspect: molecular function
Evidence codes: IBA biological aspect of ancestor; IEA electronic annotation

Genes annotated directly (2):
- prp39 (U1 snRNP-associated protein Prp39): contributes to, IBA
- usp103 (U1 snRNP-associated protein Usp103): enables, IEA
